anti-Mullerian hormone receptor signaling pathway
Gallus gallus, Gene Ontology annotations

The series of molecular signals initiated by the binding of anti-Mullerian hormone to its receptor on the surface of a target cell, and ending with the regulation of a downstream cellular process, e.g. transcription. Upon ligand binding, the receptor  forms a complex consisting of two type II and two type I transmembrane serine/threonine kinases. Type II receptors phosphorylate and activate type I receptors which autophosphorylate, then bind and activate SMAD transcriptional regulators.

Identifier: GO:1990262
Synonyms: anti-Mullerian hormone signaling pathway
Parent terms: is a cell surface receptor protein serine/threonine kinase signaling pathway
Aspect: biological process
Evidence codes: IEA electronic annotation

Genes annotated directly: involved in, IEA (4):
- A0A8V0ZRX3
- AMH (anti-Mullerian hormone)
- BMPR1A (bone morphogenetic protein receptor type 1A)
- SMAD5 (SMAD family member 5)
